Organism: Sus scrofa
Source: Gene Ontology annotations
Aspect: biological process
Evidence codes: IEA electronic annotation; IMP mutant phenotype

Genes annotated directly (2):
- CCDC18 (coiled-coil domain containing 18): involved in, IMP PMID:38474122
- NSRP1 (nuclear speckle splicing regulatory protein 1): involved in, IMP PMID:38474122

Genes annotated directly: involved in, IEA (4):
- LPL (lipoprotein lipase)
- NR1H4 (nuclear receptor subfamily 1 group H member 4)
- PRKAA1 (protein kinase AMP-activated catalytic subunit alpha 1)
- SACK1A (scaffolding CK1 anchoring protein A)

GO term: positive regulation of adipose tissue development
Any process that activates or increases the frequency, rate or extent of adipose tissue development.
Identifier: GO:1904179
Synonyms: up regulation of adipose tissue development; up-regulation of adipose tissue development; upregulation of adipose tissue development
Parent terms: is a positive regulation of developmental process; is a positive regulation of multicellular organismal process; is a regulation of adipose tissue development
Regulates: positively regulates adipose tissue development
